Set: FGFR2b ligand binding and activation
Species: Homo sapiens
Database: Harmonizome dataset Reactome Pathways 2024
Link: https://reactome.org/PathwayBrowser/#/R-HSA-190377
Set type: pathway
Association: protein-pathway associations from curated pathways
Measurement: association by literature curation

Genes (10):
FGFBP3, FGF1, FGFR2, FGFBP1, FGF2, FGF7, FGF22, FGFBP2, FGF10, FGF3
